GO term: histone acetyltransferase activity
Species: Drosophila melanogaster
Database: Gene Ontology annotations
Description: Catalysis of the reaction: L-lysyl-[histone] + acetyl-CoA = N6-acetyl-L-lysyl-[histone] + CoA + H+.
Identifier: GO:0004402
Synonyms: histone acetylase activity; histone lysine acetyltransferase activity
Parent terms: is a protein-lysine-acetyltransferase activity; is a histone modifying activity
Child terms with annotated genes: histone H3 acetyltransferase activity (6); histone H4 acetyltransferase activity (9); histone H2A acetyltransferase activity (2)
Aspect: molecular function
Evidence codes: EXP inferred from experiment; IBA biological aspect of ancestor; IDA direct assay; IEA electronic annotation; IGI genetic interaction; IMP mutant phenotype; ISS sequence or structural similarity; NAS non-traceable author statement; TAS traceable author statement

Genes annotated directly (11):
- Naa60 (N(alpha)-acetyltransferase 60): enables, IBA
- Taf1 (TBP-associated factor 1): enables, IEA
- mof (males absent on the first): enables, EXP PMID:10882077; EXP PMID:11258702; TAS PMID:12801725; EXP PMID:18510926; 6 more
- nej (nejire): enables, IDA PMID:11997517; IDA PMID:14979030; IEA; IBA
- Gcn5 (Gcn5 acetyltransferase): enables, IDA PMID:16980620; IEA
- Tip60 (Tat interactive protein 60kDa): enables, IDA PMID:15528408; IMP PMID:21494552; IEA
- Hat1 (Histone acetyltransferase 1): enables, IEA
- enok (enoki mushroom): enables, IEA
- Atac2 (Ada2a-containing complex component 2): enables, IBA
- chm (chameau): enables, IGI with UniProtKB:P40963 PMID:12007422; TAS PMID:12815720; IEA
- CG1894 (uncharacterized protein): enables, IEA; ISS PMID:26894919

Complexes and other annotated entities (3):
- ADA complex: enables, IDA PMID:30715476
- ATAC histone acetyltransferase complex: enables, IDA PMID:22426530
- SAGA complex: enables, NAS PMID:33004486

Further genes annotated to more specific terms (2):
Ada2b Naa40
